Organism: Homo sapiens
Source: Probes & Drugs

Targets (11):
- CHRNA1 (cholinergic receptor nicotinic alpha 1 subunit): cellular pActivity 7.92
- CHRNA3 (cholinergic receptor nicotinic alpha 3 subunit): cellular pActivity 8.54
- CHRNA4 (cholinergic receptor nicotinic alpha 4 subunit): cellular pActivity 7.75
- CHRNB1 (cholinergic receptor nicotinic beta 1 subunit): cellular pActivity 7.92
- CHRNB2 (cholinergic receptor nicotinic beta 2 subunit): cellular pActivity 7.5
- CHRNB4 (cholinergic receptor nicotinic beta 4 subunit): cellular pActivity 7.75
- CHRND (cholinergic receptor nicotinic delta subunit): cellular pActivity 7.92
- CHRNG (cholinergic receptor nicotinic gamma subunit): cellular pActivity 7.92
- SLC6A2 (solute carrier family 6 member 2): cellular pActivity 5.34
- SLC6A3 (solute carrier family 6 member 3): cellular pActivity 5.76
- SLC6A4 (solute carrier family 6 member 4): cellular pActivity 6.12

Compound: PD089700
